NAD+-histone H3S10 serine ADP-ribosyltransferase activity
Homo sapiens, Gene Ontology annotations

Catalysis of the transfer of ADP-ribose groups to the serine-10 or an equivalent residue of the N-terminal tail of histone H3.

Identifier: GO:0140817
Synonyms: NAD+-histone H3-S10 serine ADP-ribosyltransferase activity; NAD+-histone-serine ADP-ribosyltransferase activity (H3-S10 specific)
Parent terms: is a NAD+-protein-serine ADP-ribosyltransferase activity
Aspect: molecular function
Evidence codes: IDA direct assay

Genes annotated directly (1):
- PARP1 (poly(ADP-ribose) polymerase 1): enables, IDA (part of DNA repair; occurs in site of DNA damage; directly positively regulates poly-ADP-D-ribose modification-dependent protein binding) PMID:34874266
